response to muscle activity involved in regulation of muscle adaptation
Bos taurus, Gene Ontology annotations

Any process that results in a change in state or activity of a cell or an organism (in terms of movement, secretion, enzyme production, gene expression, etc.) as a result of a muscle activity stimulus. This process occurs as part of the regulation of muscle adaptation.

Identifier: GO:0014873
Synonyms: response to fatigue
Parent terms: is a response to muscle activity; part of regulation of muscle adaptation
Aspect: biological process
Evidence codes: ISS sequence or structural similarity

Genes annotated directly (1):
- MYOG (myogenin): involved in, ISS
